Organism: Caenorhabditis elegans
Source: Alliance of Genome Resources disease annotations
Evidence codes: IEA electronic annotation

Associated genes (1):
- sec-61.A (Translocon Sec61/SecY plug domain-containing protein): implicated via orthology, IEA based on SEC61A1 (Hsa)

Disease: autosomal dominant tubulointerstitial kidney disease 5
An autosomal dominant tubulointerstitial kidney disease characterized by the onset of progressive chronic renal disease in the first decades of life that has material basis in heterozygous mutation in the SEC61A1 gene on chromosome 3q21.
Identifier: DOID:0061120
Synonyms: ADTKD5; familial juvenile hyperuricemic nephropathy 4; HNFJ4; HYPERURICEMIC NEPHROPATHY, FAMILIAL JUVENILE TYPE 4
Parent terms: is a autosomal dominant tubulointerstitial kidney disease
